ZGPAT (zinc finger CCCH-type and G-patch domain containing)
Homo sapiens, ChEA3 tissue library, osteoblast

Content: genes co-expressed with the factor in samples of this tissue

Co-expressed genes (300):
WRAP73, ABHD17A, UBXN11, ANTKMT, RAB24, TRABD, ARFRP1, NSUN5P2, FBXL6, DUS1L, YJU2B, QTRT1, SELENOO, DPH7, TP53I13, PPP1R35, ATG4B, ALKBH6, GET4, KMT5C, ANKRD13D, TRMT2A, PDF, CCS, NAT9,
ATAD3B, CTC-260F20.3, C1orf159, FBXL15, SLC2A8, PABPN1, NECAB3, ARRDC1, PIGQ, CLASRP, TRMT1, MAP1LC3B2, HYI, ADCK5, PRKRIP1, INO80E, RHBDD3, PHF1, RING1, ZNF414, ZNF444, CAPN10, TMEM190, RPL13AP3, SHFL,
MAPK12, TOR2A, KCTD13, INAFM1, TRADD, SULT1A3, PRKD2, RHOT2, PRR14, RNF166, COMTD1, SLC26A10P, U2AF1L4, PNKP, AKAP8L, CCDC85B, INO80B, DEF8, TAF10, UBE2J2, SNRNP70, WASHC1, ZNF316, PDCD6, GATD1,
LTO1, PYY2, TMEM259, INTS11, CDK10, YDJC, CTU1, TPRN, KLHL17, ATP2A1, SCNN1D, CBARP, NICOL1, E2F4, UQCRFS1P1, RNF126, ARID5A, BLOC1S4, BRICD5, SGSM3, SLX1A, CARD9, WASH6P, ZFPM1, CTD-2192J16.22,
RAD9A, C1orf122, TRAF4, REX1BD, ITFG2, C1orf35, TJAP1, ASPSCR1, MFSD12, DMWD, SIRT6, SHROOM1, RPL31P11, SLC39A3, EIF3CL, PLK3, ING5, FBXL19, STX4, SPSB3, NECTIN2, SDR39U1, PHKG2, WDR83, B3GAT3,
PPP2R3B, INPP5E, ZNF580, SLC75A1, RP4-612B15.2, UCKL1, OXLD1, NPEPL1, ZFTRAF1, AUP1, E4F1, APBA3, PUS1, DDRGK1, CYTH2, QTGAL, MIR1199, AC016739.2, MADCAM1, NME3, DMAP1, AIFM3, GADD45A, FTH1P7, ZNF628,
KLK14, NEURL4, RFNG, RPS10P2, RP11-36C20.1, ALDOAP1, LCAT, TRMU, AC004967.7, HMG20B, TEN1-CDK3, CYSRT1, RGS19, NEURL2, PTRH1, TMUB2, PRELID3A, NUDT16L1, CHCHD10, ICAM4, CLCNKA, FADS3, CD72, ETHE1, GTPBP3,
EEF1A1P19, AC016712.2, HSPB1, BCAT2, MCRIP2, CCDC61, SCRN2, IP6K2, TEPSIN, MAEA, OGFR, RBCK1, SH2B1, MTLN, RP11-371A22.1, SLC25A28, ZNF276, TCEA2, PKMP1, TMEM198, ZNF579, UBALD1, JOSD2, FAM174C, FBRSL1,
FBXL8, DLK2, NCBP2AS2, POLR3E, RP11-288E14.2, HAUS7, SH3GLB2, TAF1C, RP4-765C7.2, SCRIB, ZNF692, RABAC1, RP11-122G18.7, ACAA1, DECR2, CHKB, CFAP298, ST20-MTHFS, KISS1, IFT27, CDK5RAP3, UBBP4, TRPT1, EVA1B, LYPLA2,
SLC7A6OS, AKAP17A, VPS28, COQ4, INPPL1, SNCG, WASH3P, REXO1, EID2, WHR1, AC004453.8, SELENOM, H2BC19P, MRPS25, SLC39A13, BRAT1, TNK2, CLEC11A, ABHD16B, RASSF7, TOP3BP1, NR2F6, ZDHHC8, TSPO, ZNRF2P1,
IRF3, FBXL12, RPL13P2, NPM1P23, TMEM265, KRI1, SHARPIN, PPOX, UBE2SP2, AC017081.1, AC017081.3, ELMO3, SIRPAP1, ZNF784, FCHSD1, RCN1P2, ZNF76, UBA52P3, GTF2IRD2P1, AC118758.1, DOHH, LIME1, SAFB2, CTD-2576F9.1, SSBP4,
IGFLR1, RRP7BP, TNFRSF12A, DTX3, LRCH4, CARD19, CCDC9B, HAGHL, FAUP1, RP11-364L4.1, GLI4, SLC25A39, RPSAP74, PI4KAP2, RP4-583P15.15, WASH7P, WASH2P, AB019441.29, ATP5F1D, DYNLT4, CYBC1, AKAP8, FTH1P20, BICRA, CCR10
